Relations of Homo sapiens RGS4 in curated interaction databases, through Pathway Commons

RGS4 interacts with ADO (IntAct) [PMID 31273118]; ATF2 (BIND) [PMID 15546613]; CALM1 (HPRD) [PMID 10747990]; CALM2 (HPRD) [PMID 10747990]; CALM3 (HPRD) [PMID 10747990]; CHRM3 (IntAct/DIP) [PMID 20385802]; COPB1 (HPRD) [PMID 10982407]; COPB2 (BioGRID/HPRD) [PMID 10982407]; E2F1 (BIND) [PMID 11799066, 11799067, 15706352, 15731768]; E2F2 (BIND) [PMID 15706352]; E2F3 (BIND) [PMID 15706352]; E2F4 (BIND) [PMID 11799066, 11799067, 15525513, 15706352, 15782160, 15861133]; EGFR (IntAct/BioGRID) [PMID 11602604, 24658140, 25402006, 31980649]; EGR2 (BIND) [PMID 11909874]; EGR3 (BIND) [PMID 11909874]; ERBB3 (BioGRID/HPRD) [PMID 12840049]; FOXM1 (BIND) [PMID 15654331]; GABBR1 (BioGRID) [PMID 17185339]; GNAI1 (BioGRID/HPRD) [PMID 9405622, 9660808, 22310500]; GNAI2 (BioGRID/HPRD) [PMID 9660808]; GNAO1 (BioGRID/HPRD) [PMID 9660808, 10727532]; GNAQ (BioGRID/HPRD) [PMID 9660808, 10727532, 14634662]; GRM5 (BioGRID) [PMID 30214040]; JARID2 (BIND) [PMID 15542826]; JUN (BIND) [PMID 15546613].
RGS4 interacts with KCMF1 (BioGRID) [PMID 34893540]; KDM5A (BIND) [PMID 15949438]; KRIT1 (BioGRID) [PMID 10747990]; MBD1 (BIND) [PMID 14633992]; MECP2 (BIND) [PMID 14633992]; MED6 (BIND) [PMID 15808511]; MTHFS (BioGRID) [PMID 33961781]; PAK2 (BioGRID) [PMID 33961781]; PARP1 (BIND) [PMID 15808511]; PLCB1 (HPRD) [PMID 11148035]; POLR2A (BIND) [PMID 15899964]; PREPL (IntAct/BioGRID) [PMID 28514442, 33961781]; PTAFR (HPRD) [PMID 11297424]; RB1 (BIND) [PMID 15949438]; RBL2 (BIND) [PMID 15525513, 15861133]; RHOBTB1 (BIND) [PMID 15949438]; SMARCA4 (BIND) [PMID 15780937]; SQSTM1 (BioGRID) [PMID 34893540]; TAF1 (BIND) [PMID 15899964, 15988478]; THRA (BIND) [PMID 15808511]; UBR1 (BioGRID) [PMID 34893540]; ZBTB33 (BIND) [PMID 15543138].